Gene set: LINC01690
Species: Homo sapiens
Database: Enrichr library lncHUB lncRNA Co-Expression
Set type: genes whose expression correlates most with the named gene across public RNA-seq samples
Resource: https://amp.pharm.mssm.edu/lnchub/

Genes (100):
DSCAML1, NDRG2, PCDHGC4, GALNT13, KIF1B, NKAIN4, DLL3, ZEB1, PCDHGA5, LSAMP, PCDHGA6, CLASP2, QKI, KCNJ10, RUFY3, FYN, FCHSD2, PCDHGC5, LUZP2, CACNG7, CTNND2, GPM6A, SOX8, CADM2, FXYD6,
DCLK2, FAM181B, PCDHGA9, CDH20, PCDHGA12, MIR9-1HG, TMOD2, ADGRL3, ADAM22, PCDHGA1, PCDHGB4, PCDHGA3, LRRTM3, OLIG2, BCAN, TTYH1, WASF3, MAP2, RND2, GRID2, POU6F1, THRA, PCDHGB5, SALL2, TCF12,
PCDHGB3, NRXN2, PEA15, PCDHGA4, PURG, SYT11, APC2, NCAM1, CRB1, OPHN1, PCDHGA8, RAP2A, PCDHGB7, PCDHGB1, FAM168A, AMER2, RAB41, PCDHGA2, GRIA3, PCDHGB6, KCNN3, MTSS2, DNAJC18, PCDHGB2, PCDHGA10,
NLGN2, MAPT, CLIP3, PCDHGA11, RFTN2, ZDHHC22, ADCYAP1R1, PHLPP1, DSCAM, PHYHIPL, PCDHGC3, DENND5A, PCDHGA7, SHISA7, LHFPL4, SCD5, CDH10, GPM6B, OLIG1, GRIK4, PCDH15, TRIM9, GRIA4, CASTOR3P, ADGRB3
